HP_MOTOR_NEURON_ATROPHY
Homo sapiens, MSigDB 2026.2.Hs, Human Phenotype Ontology

Motor neuron atrophy. Wasting involving the motor neuron. [https://orcid.org/0000-0002-0736-9199]

Exact source: HP:0007373

Members (70):
PSEN1, EXOSC8, ATXN2, SIGMAR1, ERLIN1, TREM2, CYLD, VAPB, ERBB4, SYNE1, MAPT, SOD1, SLC25A46, ATP13A2, EXOSC3, RBM28, TUBA4A, TFG, UBA1, SPTLC1, ATXN3, ANXA11, GNE, CPLANE1, SPTLC2,
EXOSC9, IGHMBP2, FUS, SPG11, VCP, SORD, TRMT2B, NEK1, DAO, TBK1, PRPH, KIF5A, TIA1, ASAH1, VRK1, DCTN1, CFAP410, SQSTM1, ANG, TARDBP, AGTPBP1, UNC13A, LRP12, PFN1, CCNF,
CHCHD10, SMN1, TAF15, HNRNPA2B1, CEP126, C9orf72, SMN2, HNRNPA1, FIG4, NEFH, PRKAR1B, OPTN, MATR3, CHMP2B, UBQLN2, GLE1, SETX, GLT8D1, TRPM7, ALS2
